MAP2
Homo sapiens, miEAA, NPInter mature

microRNAs (104):
- hsa-miR-1-3p
- hsa-miR-101-3p
- hsa-miR-105-3p
- hsa-miR-106a-3p
- hsa-miR-106b-3p
- hsa-miR-1183
- hsa-miR-1228-3p
- hsa-miR-1244
- hsa-miR-1252-5p
- hsa-miR-1269a
- hsa-miR-1288-3p
- hsa-miR-1297
- hsa-miR-1301-3p
- hsa-miR-135b-3p
- hsa-miR-137-3p
- hsa-miR-138-2-3p
- hsa-miR-140-3p
- hsa-miR-147a
- hsa-miR-151a-3p
- hsa-miR-151b
- hsa-miR-154-3p
- hsa-miR-155-3p
- hsa-miR-15a-3p
- hsa-miR-16-1-3p
- hsa-miR-17-3p
- hsa-miR-185-3p
- hsa-miR-186-3p
- hsa-miR-1972
- hsa-miR-200b-3p
- hsa-miR-200c-3p
- hsa-miR-202-3p
- hsa-miR-2054
- hsa-miR-206
- hsa-miR-20a-3p
- hsa-miR-20b-3p
- hsa-miR-21-3p
- hsa-miR-26a-2-3p
- hsa-miR-26b-3p
- hsa-miR-3119
- hsa-miR-3121-3p
- hsa-miR-3125
- hsa-miR-3133
- hsa-miR-3152-3p
- hsa-miR-3157-5p
- hsa-miR-3163
- hsa-miR-3164
- hsa-miR-3169
- hsa-miR-3199
- hsa-miR-324-3p
- hsa-miR-325
- hsa-miR-329-3p
- hsa-miR-362-3p
- hsa-miR-369-3p
- hsa-miR-374a-3p
- hsa-miR-374b-3p
- hsa-miR-380-3p
- hsa-miR-4272
- hsa-miR-4282
- hsa-miR-429
- hsa-miR-4306
- hsa-miR-431-5p
- hsa-miR-4312
- hsa-miR-4325
- hsa-miR-4465
- hsa-miR-449b-3p
- hsa-miR-450b-3p
- hsa-miR-4644
- hsa-miR-493-3p
- hsa-miR-493-5p
- hsa-miR-499a-3p
- hsa-miR-513a-3p
- hsa-miR-519a-3p
- hsa-miR-519b-3p
- hsa-miR-519c-3p
- hsa-miR-519d-3p
- hsa-miR-526b-3p
- hsa-miR-539-5p
- hsa-miR-548a-3p
- hsa-miR-548b-3p
- hsa-miR-548c-3p
- hsa-miR-548e-3p
- hsa-miR-548f-3p
- hsa-miR-548g-3p
- hsa-miR-548j-5p
- hsa-miR-548l
- hsa-miR-548q
- hsa-miR-552-3p
- hsa-miR-568
- hsa-miR-570-3p
- hsa-miR-578
- hsa-miR-586
- hsa-miR-588
- hsa-miR-589-3p
- hsa-miR-591
- hsa-miR-598-3p
- hsa-miR-613
- hsa-miR-618
- hsa-miR-643
- hsa-miR-664a-3p
- hsa-miR-764
- hsa-miR-873-5p
- hsa-miR-877-3p
- hsa-miR-888-3p
- hsa-miR-93-3p
